# miR-215 (microRNA 215)

Organism: Homo sapiens
Source: LncTarD

Negatively regulated targets (1):
- PCAT1 (prostate cancer associated transcript 1): Hepatocellular carcinoma, sponge, cell proliferation(+); PMID 28887306
